# NONHSAG042757

Organism: Homo sapiens
Source: miEAA, NPInter mature

microRNAs (2):
hsa-miR-221-3p, hsa-miR-371a-3p
